Organism: Homo sapiens
Source: Probes & Drugs

Targets (96):
- ADORA3 (adenosine A3 receptor): biochemical pActivity 4.85
- ADRA1A (adrenoceptor alpha 1A): inhibitor, antagonist; biochemical pActivity 8.2; cellular pActivity 7.25
- ADRA1B (adrenoceptor alpha 1B): antagonist; biochemical pActivity 7.25
- ADRA1D (adrenoceptor alpha 1D): antagonist; cellular pActivity 7.13
- ADRA2A (adrenoceptor alpha 2A): agonist, antagonist; biochemical pActivity 5.72; cellular pActivity 6.46
- ADRA2B (adrenoceptor alpha 2B): biochemical pActivity 6.55; cellular pActivity 8.26
- ADRA2C (adrenoceptor alpha 2C): biochemical pActivity 6.54; cellular pActivity 7.65
- ADRB1 (adrenoceptor beta 1): biochemical pActivity 4.64
- ADRB2 (adrenoceptor beta 2): biochemical pActivity 4.67
- AGTR1 (angiotensin II receptor type 1): biochemical pActivity 5.85
- ALDH1A1 (aldehyde dehydrogenase 1 family member A1): biochemical pActivity 4.75
- CACNA1B (calcium voltage-gated channel subunit alpha1 B): cellular pActivity 4.92
- CACNA1C (calcium voltage-gated channel subunit alpha1 C): biochemical pActivity 4.94
- CACNA1D (calcium voltage-gated channel subunit alpha1 D): biochemical pActivity 4.94
- CACNA1F (calcium voltage-gated channel subunit alpha1 F): biochemical pActivity 4.94
- CACNA1S (calcium voltage-gated channel subunit alpha1 S): biochemical pActivity 4.94
- CHRM1 (cholinergic receptor muscarinic 1): antagonist; biochemical pActivity 7.83; cellular pActivity 7.96
- CHRM2 (cholinergic receptor muscarinic 2): antagonist; biochemical pActivity 7.93; cellular pActivity 7.09
- CHRM3 (cholinergic receptor muscarinic 3): antagonist; biochemical pActivity 7.89; cellular pActivity 7.92
- CHRM4 (cholinergic receptor muscarinic 4): biochemical pActivity 6.52
- CHRM5 (cholinergic receptor muscarinic 5): antagonist; biochemical pActivity 7.8; cellular pActivity 8.17
- CYP1A2 (cytochrome P450 family 1 subfamily A member 2): biochemical pActivity 4.8
- CYP2D6 (cytochrome P450 family 2 subfamily D member 6 (gene/pseudogene)): biochemical pActivity 4.75
- CYP3A4 (cytochrome P450 family 3 subfamily A member 4): biochemical pActivity 4.4
- DRD1 (dopamine receptor D1): biochemical pActivity 6.69; cellular pActivity 6.75
- DRD2 (dopamine receptor D2): biochemical pActivity 6.26; cellular pActivity 6.47
- DRD3 (dopamine receptor D3): biochemical pActivity 6.6; cellular pActivity 6.74
- DRD4 (dopamine receptor D4): biochemical pActivity 6.09
- DRD5 (dopamine receptor D5): cellular pActivity 6.77
- FBXO3 (F-box protein 3): biochemical pActivity 4.75
- FFP: biochemical pActivity 4.3
- HRH1 (histamine receptor H1): antagonist; biochemical pActivity 9.3; cellular pActivity 8.95
- HRH2 (histamine receptor H2): blocker; biochemical pActivity 7.67; cellular pActivity 6.14
- HRH3 (histamine receptor H3): biochemical pActivity 4.62
- HRH4 (histamine receptor H4): binding agent
- HSD17B10 (hydroxysteroid 17-beta dehydrogenase 10): biochemical pActivity 5.1
- HTR1A (5-hydroxytryptamine receptor 1A): biochemical pActivity 7.36
- HTR1B (5-hydroxytryptamine receptor 1B): biochemical pActivity 7.36
- HTR1D (5-hydroxytryptamine receptor 1D): biochemical pActivity 7.36
- HTR1F (5-hydroxytryptamine receptor 1F): biochemical pActivity 7.36
- HTR2A (5-hydroxytryptamine receptor 2A): antagonist; biochemical pActivity 7.53; cellular pActivity 7.82
- HTR2B (5-hydroxytryptamine receptor 2B): biochemical pActivity 7.36
- HTR2C (5-hydroxytryptamine receptor 2C): biochemical pActivity 7.36
- HTR3A (5-hydroxytryptamine receptor 3A): biochemical pActivity 5.06
- HTR3B (5-hydroxytryptamine receptor 3B): biochemical pActivity 7.36
- HTR4 (5-hydroxytryptamine receptor 4): biochemical pActivity 7.36
- HTR5A (5-hydroxytryptamine receptor 5A): biochemical pActivity 7.36
- HTR5BP (5-hydroxytryptamine receptor 5B, pseudogene): biochemical pActivity 7.36
- HTR6 (5-hydroxytryptamine receptor 6): antagonist; biochemical pActivity 7.05; cellular pActivity 7.02
- HTR7 (5-hydroxytryptamine receptor 7): biochemical pActivity 7.36
- KCNA1 (potassium voltage-gated channel subfamily A member 1): inhibitor
- KCNH2 (potassium voltage-gated channel subfamily H member 2): biochemical pActivity 5.26; cellular pActivity 5.02
- KCNH6 (potassium voltage-gated channel subfamily H member 6): blocker
- KCNH7 (potassium voltage-gated channel subfamily H member 7): blocker
- KCNJ5 (potassium inwardly rectifying channel subfamily J member 5): antagonist
- KCNJ6 (potassium inwardly rectifying channel subfamily J member 6): antagonist; biochemical pActivity 4.0
- KCNQ2 (potassium voltage-gated channel subfamily Q member 2): inhibitor
- KCNQ3 (potassium voltage-gated channel subfamily Q member 3): inhibitor
- KDM4E (lysine demethylase 4E): biochemical pActivity 5.1
- KMT2A (lysine methyltransferase 2A): biochemical pActivity 5.15
- LEF: biochemical pActivity 4.5
- LMNA (lamin A/C): biochemical pActivity 5.85
- LPAR1 (lysophosphatidic acid receptor 1): antagonist; biochemical pActivity 6.22
- MAPT (microtubule associated protein tau): biochemical pActivity 4.9
- MC3R (melanocortin 3 receptor): biochemical pActivity 4.64
- MC4R (melanocortin 4 receptor): biochemical pActivity 4.75
- MEN1 (menin 1): biochemical pActivity 5.15
- MTOR (mechanistic target of rapamycin kinase): cellular pActivity 4.83
- NFKB1 (nuclear factor kappa B subunit 1): biochemical pActivity 5.3
- NFO: biochemical pActivity 4.8
- NTRK1 (neurotrophic receptor tyrosine kinase 1): activator, agonist; cellular pActivity 4.14
- NTRK2 (neurotrophic receptor tyrosine kinase 2): agonist
- OPRD1 (opioid receptor delta 1): agonist
- OPRK1 (opioid receptor kappa 1): agonist; biochemical pActivity 5.96
- OPRM1 (opioid receptor mu 1): binding agent; biochemical pActivity 5.02
- PARP1 (poly(ADP-ribose) polymerase 1): biochemical pActivity 5.78
- PMP22 (peripheral myelin protein 22): biochemical pActivity 4.07
- RET (ret proto-oncogene): biochemical pActivity 6.0
- SCN10A (sodium voltage-gated channel alpha subunit 10): biochemical pActivity 4.7
- SCN11A (sodium voltage-gated channel alpha subunit 11): biochemical pActivity 4.7
- SCN1A (sodium voltage-gated channel alpha subunit 1): biochemical pActivity 4.7
- SCN2A (sodium voltage-gated channel alpha subunit 2): biochemical pActivity 4.7
- SCN3A (sodium voltage-gated channel alpha subunit 3): biochemical pActivity 4.7
- SCN4A (sodium voltage-gated channel alpha subunit 4): biochemical pActivity 4.7
- SCN5A (sodium voltage-gated channel alpha subunit 5): biochemical pActivity 4.7
- SCN7A (sodium voltage-gated channel alpha subunit 7): biochemical pActivity 4.7
- SCN8A (sodium voltage-gated channel alpha subunit 8): biochemical pActivity 4.7
- SCN9A (sodium voltage-gated channel alpha subunit 9): biochemical pActivity 4.7
- SIGMAR1 (sigma receptor chaperone 1): agonist; cellular pActivity 6.18
- SLC22A1 (solute carrier family 22 member 1): cellular pActivity 4.77
- SLC6A2 (solute carrier family 6 member 2): inhibitor; biochemical pActivity 6.48; cellular pActivity 6.7
- SLC6A3 (solute carrier family 6 member 3): biochemical pActivity 5.0; cellular pActivity 5.06
- SLC6A4 (solute carrier family 6 member 4): inhibitor; biochemical pActivity 6.85; cellular pActivity 8.27; drug target
- TBXA2R (thromboxane A2 receptor): cellular pActivity 4.58
- TGR: biochemical pActivity 5.15
- TP53 (tumor protein p53): biochemical pActivity 4.8

Compound: AMITRIPTYLINE
